regulation of systemic arterial blood pressure by renin-angiotensin
Rattus norvegicus, Gene Ontology annotations

The process in which renin-angiotensin modulates the force with which blood passes through the circulatory system.

Identifier: GO:0003081
Synonyms: blood pressure regulation by renin-angiotensin
Parent terms: is a regulation of systemic arterial blood pressure by hormone
Child terms with annotated genes: regulation of systemic arterial blood pressure by circulatory renin-angiotensin (23); regulation of blood volume by renin-angiotensin (12); maintenance of blood vessel diameter homeostasis by renin-angiotensin (9)
Aspect: biological process
Evidence codes: IEA electronic annotation; ISO sequence orthology; ISS sequence or structural similarity

Genes annotated directly (5):
- Ace (angiotensin I converting enzyme): involved in, ISO
- Enpep (glutamyl aminopeptidase): involved in, ISS; ISO
- Nox1 (NADPH oxidase 1): acts upstream of or within, ISO
- Agt (angiotensinogen): involved in, IEA
- Ace2 (angiotensin converting enzyme 2): involved in, IEA; ISO

Further genes annotated to more specific terms (30):
- Ace3 (angiotensin I converting enzyme (peptidyl-dipeptidase A) 3)
- Agtr1a (angiotensin II receptor, type 1a)
- Agtr1b (angiotensin II receptor, type 1b)
- Agtr2 (angiotensin II receptor, type 2)
- Anpep (alanyl aminopeptidase, membrane)
- Atp6ap2 (ATPase H+ transporting accessory protein 2)
- Comt (catechol-O-methyltransferase)
- Cpa3 (carboxypeptidase A3)
- Cyba (cytochrome b-245 alpha chain)
- Cyp11b3 (cytochrome P450, family 11, subfamily b, polypeptide 3)
- Drd3 (dopamine receptor D3)
- Ednrb (endothelin receptor type B)
- G6pd (glucose-6-phosphate dehydrogenase)
- Kcnn4 (potassium calcium-activated channel subfamily N member 4)
- Mas1 (MAS1 proto-oncogene, G protein-coupled receptor)
- Mif (macrophage migration inhibitory factor)
- Mme (membrane metallo-endopeptidase)
- Mrgprd (MAS related GPR family member D)
- Ndst2 (N-deacetylase and N-sulfotransferase 2)
- Nkx2-1 (NK2 homeobox 1)
- Pcsk5 (proprotein convertase subtilisin/kexin type 5)
- Piezo2 (piezo-type mechanosensitive ion channel component 2)
- Prcp (prolylcarboxypeptidase)
- Prep (prolyl endopeptidase)
- Ren (renin)
- Rhoa (ras homolog family member A)
- Rps6ka2 (ribosomal protein S6 kinase A2)
- Serpinf2 (serpin family F member 2)
- Sucnr1 (succinate receptor 1)
- Tacr1 (tachykinin receptor 1)
